Motor Cortex-cluster-VIP+ HTR3A+ Layer 1-2 GABAergic Neuron
Homo sapiens, Enrichr library Azimuth 2023

Set type: marker genes of a cell type
Resource: https://azimuth.hubmapconsortium.org/

Genes (9):
- VIP (vasoactive intestinal peptide)
- NR2F2-AS1 (NR2F2 antisense RNA 1)
- RXFP1 (relaxin family peptide receptor 1)
- INPP4B (inositol polyphosphate-4-phosphatase type II B)
- EDIL3 (EGF like and discoidin domains 3)
- EDNRA (endothelin receptor type A)
- VWA5B1 (von Willebrand factor A domain containing 5B1)
- CSMD1 (CUB and Sushi multiple domains 1)
- COL4A4 (collagen type IV alpha 4 chain)
